# exon-exon junction complex binding

Organism: Mus musculus
Source: Gene Ontology annotations
Aspect: molecular function
Evidence codes: IEA electronic annotation; ISO sequence orthology; ISS sequence or structural similarity

Binding to an exon-exon junction complex, a protein complex deposited by the spliceosome upstream of messenger RNA exon-exon junctions. The exon-exon junction complex provides a binding platform for factors involved in mRNA export and nonsense-mediated mRNA decay.

Genes annotated directly (1):
- Cpsf6 (cleavage and polyadenylation specific factor 6): enables, ISS; IEA; ISO

Identifier: GO:1990448
Synonyms: EJC binding
Parent terms: is a protein-containing complex binding
